GO term: CCR1 chemokine receptor binding
Species: Mus musculus
Database: Gene Ontology annotations
Description: Binding to a CCR1 chemokine receptor.
Identifier: GO:0031726
Synonyms: macrophage inflammatory protein-1 alpha receptor binding
Parent terms: is a CCR chemokine receptor binding
Aspect: molecular function
Evidence codes: IDA direct assay; IEA electronic annotation; ISO sequence orthology

Genes annotated directly (2):
- Ccl5 (C-C motif chemokine ligand 5): enables, IDA PMID:15557190; IEA; ISO
- Ccl7 (C-C motif chemokine ligand 7): enables, IEA; ISO

Genes annotated directly: enables, ISO (6):
Ccl12, Ccl3, Ccl4, Ccl6, Ccl9, Creb3
